OTOP3
Homo sapiens, Enrichr library Enrichr Submissions TF-Gene Coocurrence

Set type: genes that most often occur with a transcription factor in gene lists submitted by users
Resource: http://amp.pharm.mssm.edu/Enrichr

Genes (299):
GPT, CARD14, CA2, TMEM79, DAB1, LAMB3, KRT19, ESCO2, CRABP1, PLK1, PSORS1C2, BIRC5, TNS4, CSTA, CLIC3, AGR2, ISL1, SULT2B1, CHL1, GALNT6, HES2, TMEM45B, OVOL1, SP5, MMP25,
PCSK9, OTOP2, LMO7, PRSS27, CRABP2, CGREF1, SV2C, NCCRP1, SMPD3, FANCA, GJB6, SLC2A5, OLFM4, GRM4, DLK1, TRIM15, HECA, DMKN, KLK11, DSC1, DDR2, ZNF750, SLC30A2, FOS, GDPD3,
TAC1, FAM3B, LRIG1, ESR1, ADAM8, NEUROD1, KRTDAP, SLURP1, LTF, SLC15A1, FBN2, CACNA1A, CIDEA, CASZ1, CSTB, GATA3, GPD1, IRF6, VSIG10L, CLCA2, NPPC, CYP4B1, CLDN4, ONECUT2, IL1RN,
BAIAP3, NCOA3, LPAR1, MYOM2, FADS1, PXDN, ATP6V1C2, WFDC5, EPN3, SLC44A4, ANK1, FOXQ1, LMX1A, HOOK2, HNF1A, RBM47, RASAL1, ADAMTS12, LGALS12, COBL, IL33, KRT78, LCN2, BLNK, RBP2,
P2RY1, GJB2, RUNX1T1, MRTFA, FSCN1, TCEA3, SFN, SACK1F, KRT23, BARX1, SLC9A3, GUCY2C, PITX1, FXYD3, SPINK5, TMC5, CCR7, CELSR1, LOXL2, FMO4, POF1B, S100G, IER3, PTP4A3, TMPRSS4,
OASL, MME, RGS18, STYK1, VSIG2, DSC2, CD177, SLPI, MELTF, PAX9, WNT3, P2RY6, S100A8, APOB, CDHR2, PRG2, ITGB4, EPHA8, PLCH2, AMBP, KRT7, TNXB, FZD9, VWCE, ADH7,
COL1A1, SACK1E, CRYBA2, FOXA1, AADAC, FEV, SPRR1A, MOGAT2, SLC6A19, PCK1, ATF3, TINAGL1, LYPD3, AQP8, PM20D1, RNF222, ATP2C2, MAL2, HSD17B2, CIDEC, PLEK2, DEGS2, ANO9, BRCA1, KCNJ2,
PPARG, ATP10B, CDHR1, MNX1, HOXC4, SOAT2, SLC34A2, SERPINB8, RAD54B, VNN1, ABCA3, SLC27A2, DYSF, ALDH1A1, KRT32, KLK9, MYH14, CALHM6, KRT24, CCN4, CPA4, IVL, MOCOS, TMPRSS2, CWH43,
C1QTNF1, CHGA, DLC1, DEPDC7, PAEP, CYP21A2, CALML3, AURKB, MFSD2A, CDH23, SLC12A7, KLK10, GTPBP4, MXD1, CLDN23, GNMT, TRPM2, NGEF, SLC5A1, WNT4, USH1G, ACE, SIM2, MYO7B, EME1,
PCDH8, PCDHB16, ATP4A, FBF1, CXCL10, CDHR5, IRX4, TNFRSF11A, OBSCN, DSP, GJB3, LAMC2, CADPS2, EYA2, LGALSL, CTSE, ALDH3A1, TGM3, ESPN, FCGBP, IL36A, EVPL, FGFBP1, HOOK1, EHF,
NEURL1, GPX2, SLC9A2, FGFR4, CHD6, OTX1, ABCA12, GDPD2, LGR6, ALOX12B, DDIT4L, S100A9, LCT, EGR2, EREG, SCIN, TTC22, EN1, EGLN3, GRHL3, PSMA7, B4GALNT2, FGFR1, KHSRP, CDKN1A,
NLRP6, SDCBP2, SOX21, REEP6, PPP1R1B, CPAMD8, PLA2G7, LAD1, PLEKHG6, AQP5, SLC6A4, PRSS8, BICDL2, ALDH1A3, PAQR7, SLC6A2, LY6D, KRT20, HMCN1, TLL1, CAPN9, S100A14, KRT16, PKP1
